Organism: Mus musculus
Source: miEAA, GO Annotations indirect mature

microRNAs (15):
- mmu-miR-466i-5p
- mmu-miR-182-5p
- mmu-miR-466f-5p
- mmu-miR-452-5p
- mmu-miR-181a-5p
- mmu-miR-466d-5p
- mmu-miR-96-5p
- mmu-miR-297a-5p
- mmu-miR-19b-3p
- mmu-miR-741-3p
- mmu-miR-466l-5p
- mmu-miR-466k
- mmu-miR-301b-3p
- mmu-miR-15a-5p
- mmu-miR-129-5p

microRNA set: sulfur compound metabolic process (GO:0006790)
